# GOBP_NUCLEOBASE_CONTAINING_COMPOUND_TRANSPORT

Organism: Mus musculus
Source: MSigDB 2026.2.Mm, GO biological process

nucleobase-containing compound transport

Members (191):
1700009N14Rik, 1700017N19Rik, Abcc1, Abcc4, Abcc5, Abcc6, Abcd1, Abcg2, Adcy10, Adora1, Akap8l, Alkbh5, Alyref, Alyref2, Alyreffm1, Alyreffm10, Alyreffm3, Ank, Arc, Atp2a1, Borcs5, Calhm1, Calhm2, Calhm3, Calhm6,
Casc3, Cd47, Chtop, Ckap5, Cpeb1, Cpsf6, Ddx19a, Ddx25, Ddx39a, Ddx39b, Dhx9, Eif4a3, Eif4a3l1, Eif4a3l2, Eif4e, Eny2, Epg5, Fmr1, Fxr1, Fxr2, Fyttd1, Gja1, Gjb1, Gle1, Hhex,
Hnrnpa2b1, Hnrnpa3, Htt, Iws1, Khdrbs1, Kif5c, Kpnb1, Lrrc8a, Lrrc8b, Lrrc8c, Lrrc8e, Magoh, Magohb, Mapt, Mcm3ap, Mettl1, Mettl14, Mettl3, Mrpl18, Ncbp1, Ncbp2, Ncbp3, Nrde2, Nsun2, Nup107,
Nup133, Nup153, Nup155, Nup160, Nup188, Nup214, Nup62, Nup62cl, Nup85, Nup88, Nup93, Nup98, Nxf1, Nxf2, Nxf3, Nxf7, Nxt1, Nxt2, P2rx7, Pabpn1, Panx1, Pcid2, Peg10, Phax, Pnpt1,
Poldip3, Pom121, Pom121l2, Qki, Rae1, Ran, Ranbp2, Rasl2-9, Rbm15b, Rbm33, Rbm8a, Rftn1, Rftn2, Sarnp, Sem1, Setd2, Shoc2, Sidt1, Sidt2, Slbp, Slc17a9, Slc19a1, Slc25a16, Slc25a17, Slc25a23,
Slc25a24, Slc25a25, Slc25a26, Slc25a31, Slc25a32, Slc25a33, Slc25a36, Slc25a4, Slc25a41, Slc25a42, Slc25a47, Slc25a5, Slc25a51, Slc25a53, Slc25a54, Slc28a1, Slc28a2, Slc28a2b, Slc28a3, Slc29a1, Slc29a2, Slc29a3, Slc29a4, Slc33a1, Slc35a1,
Slc35a2, Slc35a3, Slc35a4, Slc35a5, Slc35b1, Slc35b2, Slc35b3, Slc35b4, Slc35c1, Slc35c2, Slc35d1, Slc35d2, Slc35d3, Slc35e3, Slc35g3, Slc46a2, Snupn, Srsf3, Ssb, Tgfbr2, Thoc1, Thoc2, Thoc2l, Thoc3, Thoc5,
Thoc6, Thoc7, Tmem241, Tomm20, Tomm20l, Tpr, Tst, Wnk1, Xpo1, Xpo5, Xpot, Ybx1, Ythdc1, Zc3h11a, Zfp36, Zfp36l1

Exact source: GO:0015931
